Compound: MERIOLIN 7
Species: Homo sapiens
Database: Probes & Drugs

Targets (4):
- CCNT1 (cyclin T1): cellular pActivity 5.28
- CDK5 (cyclin dependent kinase 5): biochemical pActivity 4.85
- CDK5R1 (cyclin dependent kinase 5 regulatory subunit 1): biochemical pActivity 4.85
- CDK9 (cyclin dependent kinase 9): cellular pActivity 5.28
